# Dengue Fever

Organism: Homo sapiens
Source: Harmonizome dataset DisGeNET Gene-Disease Associations
Set type: disease
Association: gene-disease associations curated from genetic association studies
Measurement: genetic association by data aggregation from genome-wide association and other genetic association studies

Genes (343):
ABO, ADAMTS13, ADAR, AGPAT1, AHR, AICDA, AKT1, ALB, ANGPT1, ANXA2, ANXA5, APEX2, APOL1, APRT, ARC, ARHGEF5, ATN1, AURKB, BAK1, BCL2, BID, BMAL1, BST2, CAPRIN1, CAT,
CCL2, CCL3, CCL4, CCL4L1, CCL4L2, CCL5, CCR1, CCR5, CD14, CD209, CD33, CD38, CD40LG, CD69, CD9, CDK9, CEACAM8, CEBPB, CERS1, CFH, CGAS, CHP1, CHST10, CLDN1, CLDN7,
CLEC5A, CNBP, CNOT2, CP, CRP, CSF2, CSPG5, CTLA4, CXCL10, CXCL11, CXCL8, CXCL9, CXCR3, DAXX, DDX50, DDX6, DHX40, DHX9, DNM1L, EGFLAM, EGFR, EIF2AK3, EIF4E, ELAVL1, ERBB2,
ERBB4, ERN1, ERVW-1, ESR1, ESR2, EXOC7, F5, FASN, FBXW7, FCGR1A, FCGR2A, FCGR2B, FCGR3A, FCGR3B, FLNB, G6PD, GABPA, GAPDH, GAS6, GATA3, GC, GDF1, GEM, GLS, GOLPH3,
GORASP1, GP1BA, GPT, GRIP1, GZMB, HAP1, HAVCR1, HELZ2, HGF, HLA-A, HLA-B, HLA-C, HLA-DQA1, HLA-DRB1, HLA-E, HMGB1, HMGCR, HP, HPSE, HPSE2, HSD17B6, HSF1, HSP90AA1, HSP90B1, HSPA5,
ICAM3, IFI6, IFIH1, IFITM3, IFNA1, IFNA13, IFNAR1, IFNAR2, IFNB1, IFNG, IFNL1, IKBKE, IL10, IL11, IL17F, IL18, IL1A, IL1B, IL1RN, IL2, IL2RA, IL33, IL33R, IL3RA, IL4,
IL4R, IL6, IL6R, ILF2, ILF3, INSR, INSRR, IRF1, IRF7, ITGAX, IVNS1ABP, KDR, KIR2DL1, KIR2DL3, KIR2DS1, KIR2DS2, KIR2DS5, KIR3DL1, KIR3DS1, KLK3, KLRC1, KPNA2, KPNB1, KRAS, LAMP3,
LGALS9, LILRB1, LOC105371045, LRG1, LSAMP, LTA, MAGT1, MAP2K1, MAPKAP1, MARCHF8, MATK, MAVS, MBL2, MBTPS1, MFAP1, MGAM, MICA, MICB, MKNK1, MLXIP, MMP2, MMP9, MNT, MOGS, MPL,
MPZ, MT-CO1, MT-CO2, MYD88, MYLIP, MYOM2, NAAA, NCF1, NFE2L2, NFKB1, NFYA, NLRP3, NOD1, NOS3, NPC1L1, NR0B1, NRSN1, NUCLEOLIN, NUP153, NXF1, OAS1, OAS2, OAS3, OLFM4, P2RX1,
P2RX2, P2RX3, P2RX4, P2RX5, P2RX6, P2RX7, P2RY1, P2RY2, P4HB, PADI4, PAH, PF4, PIK3CA, PIK3CB, PIK3CD, PIK3CG, PIWIL1, PIWIL4, PLAAT4, PLAT, PLCE1, PMP22, PPP2R5E, PRDX4, PRKAA1,
PRKAA2, PRKAB1, PRNP, PROCR, PRSS57, PTGS2, PTPN11, PTPRU, RAB18, RAB6A, RAF1, RBM45, RCL1, REG1A, REL, RELA, RETREG1, RHD, RIGI, RNASE1, RNASEL, RNF168, ROBO3, RPTOR, RSAD2,
S1PR2, SARS1, SARS2, SCD, SEC14L2, SELE, SENP8, SERPINA3, SH2B3, SI, SIRT6, SLC17A5, SLC25A3, SMARCB1, SMOC1, SMUG1, SOAT1, SOCS3, SPHK1, SPHK2, SPP1, SQSTM1, SSB, STAM, STAT3,
STING1, STT3B, SYK, SYT1, TAP1, TAP2, TCF7L2, TGFB1, TGFB2, THBD, THPO, TIMELESS, TIRAP, TLR1, TLR2, TLR3, TLR4, TLR8, TM7SF2, TMED2, TNF, TNFRSF10B, TNFSF10, TNPO1, TP53,
TPI1, TPM4, TPPP, TRAT1, TRIM69, TRPV4, TSC2, TTN, TXNRD1, UBE2J1, USO1, VCAM1, VDR, VEGFA, VIM, VWF, WNK1, XBP1

Link: https://www.disgenet.org/browser/0/1/0/C0011311
